Organism: Homo sapiens
Source: Harmonizome dataset GeneRIF Biological Term Annotations
Set type: biological term
Association: gene-biological term associations from literature-supported statements describing functions of genes
Measurement: association by literature curation

Genes (15):
- SOD2 (superoxide dismutase 2)
- MIR454 (microRNA 454)
- IL4 (interleukin 4)
- IL13 (interleukin 13)
- CD209 (CD209 molecule)
- CCN2 (cellular communication network factor 2)
- TP53 (tumor protein p53)
- HLA-DQB1 (major histocompatibility complex, class II, DQ beta 1)
- TLR2 (toll like receptor 2)
- TNF (tumor necrosis factor)
- IFNGR1 (interferon gamma receptor 1)
- MYC (MYC proto-oncogene, bHLH transcription factor)
- NQO1 (NAD(P)H quinone dehydrogenase 1)
- IFNG (interferon gamma)
- BCL2 (BCL2 apoptosis regulator)

Set: schistosoma
